NSC194598
Homo sapiens, Probes & Drugs

Targets (6):
- ALDH1A1 (aldehyde dehydrogenase 1 family member A1): biochemical pActivity 6.0
- CYP1A2 (cytochrome P450 family 1 subfamily A member 2): biochemical pActivity 5.8
- CYP3A4 (cytochrome P450 family 3 subfamily A member 4): biochemical pActivity 5.5
- HPGD (15-hydroxyprostaglandin dehydrogenase): biochemical pActivity 6.05
- LEF: biochemical pActivity 5.3
- PTPN11 (protein tyrosine phosphatase non-receptor type 11): biochemical pActivity 4.95
